protein-macromolecule adaptor activity
Xenopus laevis, Gene Ontology annotations

An adaptor activity that brings together two or more macromolecules in contact, permitting those molecules to function in a coordinated way. The adaptor can bring together two proteins, or a protein and another macromolecule such as a lipid or a nucleic acid.

Identifier: GO:0030674
Synonyms: protein binding, bridging
Parent terms: is a molecular adaptor activity
Child terms with annotated genes: SNAP receptor activity (26); cytoskeletal adaptor activity (5); signaling adaptor activity (11); protein-membrane adaptor activity (3); ubiquitin-like protein reader activity (4); cargo adaptor activity (9); chromatin-protein adaptor activity (20); kinetochore adaptor activity (2); protein-RNA adaptor activity (13); molecular condensate scaffold activity (6); enzyme-substrate adaptor activity (27)
Aspect: molecular function
Evidence codes: IDA direct assay; IEA electronic annotation; ISS sequence or structural similarity

Genes annotated directly (4):
- akirin2.S (akirin 2 S homeolog): enables, IDA PMID:28193841
- atp1b1.S (ATPase Na+/K+ transporting subunit beta 1 S homeolog): enables, IDA (occurs in sodium:potassium-exchanging ATPase complex) PMID:19542013
- ints6.L (integrator complex subunit 6 L homeolog): enables, ISS; IEA
- ints6.S (integrator complex subunit 6 S homeolog): enables, ISS; IEA

Genes annotated directly: enables, ISS (6):
faf2.L, faf2.S, ints4.L, sike1.L, smdt1.S, wdr73.L

Genes annotated directly: enables, IEA (10):
crk.L crk.S fscn1.L fscn1.S fscn2.L fscn2.S ints6l.L mapkap1.L mapkap1.S traf2.L

Further genes annotated to more specific terms (121):
alkbh5.L, alyref.L, ankrd13a.L, ankrd13a.S, ankrd13b.L, ankrd13b.S, ap1s1.L, ap1s1.S, ap1s2.L, ap1s2.S, ap1s3.L, ap1s3.S, ap2a1.L, ap2a2.L, ap2s1.L, appbp2.L, appbp2.S, baiap2.L, baz2a.L, bicd1.L, bicd1.S, bicd2.L, bicd2.S, bnip1.L, bnip1.S,
brd9.L, dcaf12.L, dcaf12.S, dcaf13.L, dcaf13.S, dnmt1.L, dnmt1.S, fbxl20.L, fbxl20.S, fbxo31.L, fbxo31.S, fem1b.L, fem1b.S, fem1c.L, fmr1.L, fmr1.S, fxr1.L, fxr1.S, gosr2.L, gosr2.S, hnrnpc.L, irs1.S, klhdc2.L, klhl25.L, lamtor1.S,
lrrc58.S, lrwd1.L, mapk8ip3.L, mbtd1.L, nbn.L, ndc80.S, pef1.L, ppp1r10.S, ppp2r2d.S, pwwp2a.S, qtrt2.L, rag2.S, rapsn.L, rapsn.S, sarm1.L, sarm1.S, sec22b.L, sec22b.S, setdb1.L, sh2b1.L, sh2b2.L, sh2b2.S, sh2b3.L, sh2b3.S, sh3rf1.S,
skp2.L, spag9.S, spsb1.L, spsb1.S, spsb3.L, spsb4.L, spsb4.S, stx11.L, stx11.S, stx12.L, stx16.L, stx16.S, stx18.L, stx18.S, stx1a.L, stx1b.L, stx2.L, stx3.L, stx4.L, stx5.L, stx5.S, stx6.L, stx6.S, suv39h1.L, tdrd3.L,
topbp1.L, tp53.L, tp53bp1.L, uhrf1.S, vti1a.L, vti1a.S, vti1b.S, XB5896658.S, ybx1.L, ythdc1.L, ythdc2.L, ythdf1.L, ythdf1.S, ythdf2.L, ythdf2.S, ythdf3.L, ythdf3.S, zmynd11.L, zmynd11.S, zmynd8.S, zw10.L
